Organism: Drosophila melanogaster
Source: miRecords validated targets

Validated targets (2):
- abd-A (abdominal A): PMID 18172163
- Ubx (Ultrabithorax): PMID 18172163

microRNA: mir-iab-8
